Organism: Drosophila melanogaster
Source: Gene Ontology annotations
Aspect: biological process
Evidence codes: IMP mutant phenotype

Genes annotated directly (1):
- e (ebony): involved in, IMP PMID:12486147

GO term: histamine catabolic process
The chemical reactions and pathways resulting in the breakdown of histamine, a physiologically active amine, found in plant and animal tissue and released from mast cells as part of an allergic reaction in humans.
Identifier: GO:0001695
Synonyms: histamine breakdown; histamine catabolism; histamine degradation
Parent terms: is a histamine metabolic process; is a biogenic amine catabolic process; is a imidazole-containing compound catabolic process
